# store-operated calcium channel activity

Organism: Caenorhabditis elegans
Source: Gene Ontology annotations
Aspect: molecular function
Evidence codes: IBA biological aspect of ancestor; IDA direct assay; IMP mutant phenotype

A ligand-gated ion channel activity which transports calcium in response to emptying of intracellular calcium stores.

Genes annotated directly (4):
- orai-1 (Protein orai): enables, IDA PMID:17218360; IBA
- spe-41 (Transient receptor ion channel domain-containing protein): enables, IDA PMID:12914694; IMP PMID:12914694; IBA
- trp-1 (Transient receptor ion channel domain-containing protein;Transient-receptor-potential-like protein): enables, IBA
- trp-2 (Transient receptor ion channel domain-containing protein): enables, IBA

Identifier: GO:0015279
Parent terms: is a calcium channel activity
